# PIF3 (phytochrome interacting factor 3) (part 1 of 2)

Organism: Arabidopsis thaliana
Source: UniBind robust binding sites
Method: ChIP-seq peaks with a well-placed motif match, within 1000 bases of a transcription start site

Genes with a site, most supported first (3077):
PPa1, AT1G03997, LHY, AT1G01260, AT1G01270, CYP703A2, AT1G01310, AT1G01320, AT1G01335, AT1G01355, UGT72B3, LEA14, PUB54, PRD3, AT1G04033, AT1G01725, AT1G01730, AT1G04047, BSK4, ADF11, AT1G01810, AT1G01830, AT1G01840, AT1G01880, AT1G01890,
SBTI1.1, AT1G01930, AT1G01940, ARK2, EDA10, AT1G01970, AT1G02080, AT1G02110, VAD1, RA-5, AT1G04087, MAGO, ALG12, AT1G02160, MC1, AT1G02350, AT1G02420, TPK4, AT1G02610, AT1G02620, AT1G02660, AT1G02670, TAF13, IMPA-6, AT1G04143,
CEL2, AT1G02813, AT1G02816, AT1G02830, SR34, AT1G03030, MCCA, AT1G03106, TRM82, AT1G03180, AT1G03200, AT1G04177, AT1G03220, AT1G03250, ATDUF1, DBE1, BSU1, NET3A, LIN2, NAC006, AT1G03510, AT1G03515, THM1, AT1G03687, AT1G03743,
AT1G03746, SWI2, AT1G04213, FLA9, ADK1, AT1G03982, AT1G03990, SUVR1, TOM22-I, PRP39, SDD1, TPR2, AT1G04243, SHY2, CRY2, AT1G04590, XIA, MEE4, EMB1687, LIP2, KAB1, CTF18, TAFII59, PFA-DSP1, AT1G05070,
AT1G05080, emb2394, AT1G05240, AT1G05350, KMS2, AT1G05410, AT1G04397, AT1G05575, POM1, AT1G05860, AT1G05870, CAT9, AT1G05960, AT1G06000, AT1G06010, AT1G06070, MYB13, RHON1, AT1G06330, AT1G06340, AT1G06420, AT1G06480, CalS7, AT1G06550, AT1G06560,
AT1G04493, AT1G04497, AT1G06700, EXO70B2, SLP1, AT1G04537, AT1G04547, AT1G07020, AT1G07040, DFO, AT1G07070, F2KP, AT1G07119, NDA1, AT1G07210, AT1G07270, AT1G07500, ftsh10, TRFL2, AT1G04607, PLL5, DSI-1VOC, AT1G07660, AT1G07750, AT1G07760,
AT1G07820, AT1G07830, AT1G07840, RNL, NF-YC10, AT1G07985, U1.5, AT1G08120, LIG1, ADT6, AT1G08270, AT1G08280, AT1G04653, AT1G08340, AT1G08350, AT1G08360, AT1G04657, AT1G08610, PKDM7D, MYB60, AT1G04673, AT1G09130, SR30, AT1G09150, AT1G09230,
AT1G09470, AT1G09480, AT1G09520, AT1G04717, AT1G09660, AT1G09690, U2.11, AT1G09800, ECT11, POLD4, PUR2, XBCP3, AT1G09980, AT1G10090, AT1G04763, AT1G10100, AT1G10110, SK18, GRP23, AT1G04817, AT1G10747, TIF3H1, AT1G10850, AT1G10875, AT1G10880,
AT1G10890, FD1, AT1G11090, AT1G11390, PYM, AT1G04863, CYP51G1, AT1G11710, GLX1, AT1G11860, AT1G12000, AT1G12290, MIR472, AT1G12340, AT1G12411, ERF1-2, RSH2, ORP1D, LINC2, AT1G13350, AT1G13470, AT1G13640, U2.14, AT1G14160, AT1G14430,
AT1G14580, AT1G14650, AT1G14820, AT1G05133, AT1G05137, AT1G15002, AT1G15010, AT1G15090, AT1G15140, AT1G15150, PWP2, AT1G15450, AT1G15930, Hsp70b, AT1G16040, TLP8, AT1G16080, WAKL4, AT1G16260, AT1G16270, AT1G16290, GAPCP-2, CYP79F1, AT1G05247, AT1G16635,
AT1G16640, AT1G05257, UP6, AT1G16740, AT1G16770, AT1G16870, ACR11, EBS3, AT1G16916, AT1G17090, HBP1, ILP1, FUG1, AT1G17230, AT1G17232, RTFL11, AlaAT1, JAZ5, DRG1, AT1G17545, HAB2, NOF1, AT1G17850, AT1G17860, BTF3,
GER2, AT1G18050, ATARCA, ATMPK8, AT1G18160, RABA6b, EPR1, SLP2, AT1G18900, AT1G18940, GLP4, AT1G19110, AT1G19140, Lhca6, AT1G19373, AT1G19376, AT1G19380, AT1G19400, AT1G19430, KCS4, AT1G19485, AT1G19490, AT1G19500, DHAR1, GAMMA CA1,
PDF1.4, AT1G19710, PUP14, AT1G20380, ERD10, AT1G20460, OPCL1, AT1G20515, CAT3, AT1G20770, SAUL1, AT1G20820, MCD1, XCP2, AT1G20890, CDKB2;2, emb1507, AT1G21050, AT1G21065, IGMT1, LSM3A, AT1G21200, AT1G21280, AT1G21480, AT1G21580,
AT1G21590, AT1G21790, AT1G05693, AT1G05697, UGT85A2, AT1G22403, AT1G22470, AT1G22600, AT1G22660, AT1G22882, AT1G05787, AT1G23110, AT1G23120, AT1G23220, GGT1, MENG, PERK12, SRO2, AT1G23700, AT1G23710, AT1G23780, AT1G05843, AT1G05847, AT1G23980, AT1G23995,
AT1G24040, AT1G24050, AT1G24095, AT1G24267, AT1G24475, AT1G24510, BCP1, AT1G24575, THO2, AT1G25422, TEM1, AT1G05973, AT1G26090, AT1G26160, AT1G26370, AT1G26460, ORC6, AT1G26921, AT1G27135, GSTU14, AT1G27150, AT1G06057, AT1G27385, AT1G06087, TOM20-2,
AT1G27400, GUT2, APT1, AT1G27540, AT1G27580, AT1G27595, BBX13, AT1G28060, AT1G28070, DEG15, AT1G28715, AT1G28760, AT1G28920, AT1G29070, AT1G29250, PEX7, WRKY65, ERD2, AT1G29357, AT1G29550, AT1G29880, RWA4, AT1G29980, AT1G30240, AT1G30440,
AT1G30630, AT1G30640, AT1G30680, AT1G06383, AT1G31150, AT1G31410, FEI1, TRM9, AT1G31620, AT1G31660, AT1G31760, ACBP6, AT1G06453, AT1G31835, AT1G31840, BRX, SCAMP5, SAMBA, ESP3, AT1G32530, AT1G32650, AT1G32660, AT1G06607, AT1G32730, AT1G32980,
PRPL11, AT1G33220, AT1G33230, AT1G33250, AT1G33290, AT1G33355, FAS4, AT1G33680, AT1G06697, MES14, STT3B, NAC017, AT1G34220, EMB3003, AT1G34630, AT1G06827, AT1G35220, ANNAT1, NIA2, AT1G07233, RAB18, MIR5024, ILL6, AT1G44740, AT1G45170,
AT1G45180, AT1G45230, AT1G46554, ATE2F2, AT1G07457, AT1G07463, AT1G48120, PER1, DHNAT1, D-CDES, AT1G48430, AT1G48440, AT1G07487, AT1G48450, AT1G48460, GATB, AT1G48530, AT1G48540, RACK1B_AT, PEX3, AT1G48650, AT1G48740, MIR157d, delta-ADR, AT1G48770,
AT1G07507, NUC-L1, BBX17, AT1G49200, TOM6, AT1G49420, AT1G49500, ICK5, FUT12, AT1G49740, AT1G50140, AT1G50160, SIRB, AT1G50470, THFS, AT1G51090, CRR41, AT1G07733, AT1G07737, AT1G07743, AT1G51400, AT1G51402, MBP2, ABA2, AT1G52640,
AT1G52650, HTA9, LysoPL2, AT1G52780, DRP5A, AT1G53180, DJ1B, AT1G53282, AT1G53380, AT1G53560, GLY3, AT1G53710, CYP59, AT1G53790, AT1G53800, ALDH7B4, AT1G54110, TAFII21, SPL2, AT1G54290, AT1G54300, AT1G54310, ICDH, AT1G54355, TAF6B,
AT1G54773, AT1G54920, SCL33, AAE18, LNO1, AT1G55546, AT1G08057, CLC-F, AT1G55625, AT1G55630, PRA1.G1, PSAG, AT1G55673, AT1G55675, AT1G55820, AT1G55915, AT1G55930, AT1G55960, LOS1, NOP56, AT1G56165, NF-YC2, AT1G08093, AT1G08097, AT1G08107,
AT1G08113, AT1G08117, AT1G08123, AT1G56233, TPR5, PBG1, AT1G56500, ZIP4, AT1G08143, AT1G08147, AT1G57770, AT1G58235, AT1G08213, AT1G08217, AT1G59780, ALA3, AT1G60000, AT1G60080, BGLU4, AT1G60505, AT1G60560, AT1G60570, AT1G60770, NIK3, AT1G60970,
NAC025, AT1G61370, AT1G61410, AT1G61415, AT1G61440, AT1G61450, BGLU45, AT1G61990, Phox2, LDL1, ABCI1, AT1G63280, AT1G63390, AT1G63400, IMP4, AT1G63790, AT1G08643, AT1G63855, AT1G63860, NAC027, AT1G64405, AT1G64450, AT1G64600, AT1G64618, CP5,
AT1G64760, PnsB2, AT1G64850, SIGA, Hrd1B, AT1G65820, AT1G65845, AT1G65950, GAD2, CMPG1, ABO3, AT1G66660, AT1G66890, AT1G08897, AT1G67270, AT1G67360, AT1G67365, FKF1, AT1G68230, AT1G08973, ENDO2, AT1G68300, AE7, AT1G68360, AT1G68470,
AT1G08993, AT1G68620, AT1G68670, LINC3, AT1G68872, AT1G68875, WIT2, AT1G09043, AT1G09047, AT1G69150, AFP1, AT1G69550, AT1G69570, ZFHD1, AT1G69890, AT1G09133, AT1G70040, AT1G70050, LGT8, AT1G70200, AT1G70350, AT1G70360, AT1G70600, ABCB26, AT1G09193,
NdhL, DEP, SYNC3, AT1G71080, AT1G71090, AT1G71210, EBS1, GDPD4, AT1G71350, AT1G71370, AT1G71490, AT1G71500, SOL1, AT1G71828, SERK1, FUT13, AT1G72100, AT1G72270, AT1G72275, ERF73, AT1G09357, AT1G72950, BGAL17, PYL3, AT1G73090,
AT1G73240, AT1G73340, AT1G09387, AT1G09393, AT1G73580, CDKD1;1, AT1G09407, AT1G73710, AT1G73760, AT1G73770, UGT89B1, AT1G73885, AT1G73940, AT1G74060, AT1G74070, PUR4, AT1G74460, AT1G74470, AT1G74510, IQD31, TRZ1, RPS9, AT1G75230, AT1G75295, BBD1,
AT1G09557, CKX5, AT1G75460, AT1G75510, AT1G75530, AT1G09573, GH9B7, AT1G75730, AT1G75740, AT1G75810, AT1G09577, CLV1, AT1G09583, AT1G75860, AT1G75870, AT1G09593, AT1G09597, AT1G75960, AT1G76020, VAB1, EMB1793, MIR835, CDSP32, AT1G76185, AT1G09613,
AT1G76230, CYCB2;4, FRS4, AT1G76400, AT1G76405, CP12-3, AT1G76570, COG0212, AT1G76740, AT1G09663, AT1G09667, TY1, AT1G76770, MAF1, AT1G09703, AT1G77230, MIR402, AT1G77280, MEI1, BGAL16, AT1G77420, AT1G77480, TAPX, AT1G77600, AT1G09737,
AT1G77620, LYM3, AT1G77670, PPK1, AT1G77770, AT1G77815, ARF17, SULTR1;2, AT1G78010, PGM, AT1G78190, AT1G78200, GSTU20, MSL6, GGH1, GGH3, GGH2, BEH4, TBL42, AT1G78730, AT1G78760, APC6, AT1G78790, AT1G78895, VHA-A,
AT1G78910, AT1G78915, VP2, AT1G78990, EMB1135, RGLG4, AT1G79485, AT1G09863, PGK, FTSH12, NHX6, AT1G09897, RAD23B, AT1G79660, FHY1, ENODL7, SGB1, GC5, La2, AT1G79890, BAC2, AT1G79910, AT1G79950, AT1G09937, OFP14,
AT1G79970, AT1G80040, AT1G80060, SUS2, TMM, CBSX4, AT1G80130, AT1G80133, AT1G80500, AT1G80550, AT1G80555, IMD2, RAE1, SAR3, AT1G80745, PDE318, FDM5, AT2G01060, AT2G01070, APG2, ORC4, AT2G03895, AT2G01220, AT2G03905, STL2P,
AT2G01913, GAD4, AT2G04155, AT2G02050, AT2G02170, TOM3, SKIP3, CAND1, AT2G04255, AT2G02660, AT2G02765, SUT2, GSTF3, AT2G04435, U2.10b/12, RNS1, AT2G03020, AT2G03240, AT2G04505, NRP1, MIR398a, PAP9, CR88, AT2G04050, AT2G04378,
AT2G04380, AT2G04390, NRPB6B, PSBX, AT2G07000, AT2G05075, AT2G07629, AT2G07687, AT2G05205, AT2G05215, AT2G05365, AT2G11035, AT2G11890, AT2G12461, AT2G12462, AT2G13660, AT2G13665, AT2G14660, AT2G14878, AT2G15960, AT2G06615, AT2G16340, AT2G16365, AT2G16510, ADF5,
AT2G16760, AT2G17190, AT2G17240, AT2G06935, AT2G17410, AT2G06975, AT2G17525, AT2G17600, AT2G17660, AT2G17670, AT2G17705, AT2G17787, AT2G17930, AT2G17940, AT2G18090, HBI1, AT2G18310, AT2G18320, HB24, AT2G18400, AT2G18410, GUT15, SDH1-2, LCV3, PHYB,
LKP2, AT2G18917, AT2G18920, SHT, AT2G19080, AT2G19270, AT2G19280, AT2G19630, ASHR2, AT2G19790, HBT, CAF1, AT2G20060, LCV1, RPT2b, AT2G20280, ALE2, AT2G20420, AT2G20440, AT2G20450, TIM44-1, AT2G20515, NFD6, SUR1, PIA1,
AT2G20635, MAN2, AT2G20790, AT2G20830, AT2G20835, SRF1, LIP1, XCT, AT2G21195, AT2G21250, AT2G21260, UFD1, AT2G21300, XK-1, APL4, RD2, GRP7, AT2G21670, AT2G21680, AT2G22080, AT2G22280, RABH1d, AGP2, AT2G22510, AT2G22610,
AT2G22760, AT2G07850, AGP17, GH3.3, ATRER1C1, AT2G07900, XLG1, AT2G23820, AT2G23890, AT2G23940, AT2G24280, AT2G24395, MIR5019, FZF, AT2G24650, AT2G08105, AT2G25570, MEF8, AT2G25610, AT2G25650, HCS1, AT2G25740, AUR2, AT2G25890, AT2G25910,
ELF3, AT2G25964, emb1345, ER, AT2G26340, PEX10, AT2G26355, TED4, AT2G08175, AT2G08180, AT2G26780, PAG1, CAM5, AT2G27660, AT2G27680, PD1, AT2G28430, AT2G28440, ALB3, EXPA6, PUM3, AT2G08330, AT2G29170, AT2G29180, AT2G29210,
TUB7, ENOC, AT2G30000, TBL45, ZIP6, UGT87A2, AT2G30385, AT2G30430, NET4B, AT2G08395, AT2G08400, AT2G30530, HVT1, SWAP70, TCP10, AT2G31800, AT2G31810, AT2G32170, AT2G32295, AT2G32380, AT2G32415, AT2G32600, CSLB01, MIR407, LUH,
AT2G08545, AUG2, BUBR1, GALS1, AT2G33585, CRL1, SWI3B, AT2G33730, FES1, AT2G33840, AT2G08645, AT2G34050, AT2G34060, AT2G34080, AT2G34160, CIPK13, AT2G34250, AT2G34310, AT2G08680, MEE22, EYA, AT2G35330, AT2G35390, AT2G35410, BRXL1,
AT2G35605, FEI2, MOR1, E2F3, MMZ3, AT2G36320, AT2G36480, AT2G08805, ProT3, AT2G36600, MEMB11, AT2G36950, AT2G36980, TRFL8, AT2G37150, AT2G37160, AT2G37190, AT2G37195, AT2G37310, AT2G37320, AT2G37470, AT2G37530, AGD7, AT2G37555, ORC2,
AT2G37780, AKR4C10, COPT4, AT2G37930, AT2G08935, AT2G38152, APD1, DREB19, AT2G38350, AT2G38450, AT2G38465, TFIIS, EMB2765, AT2G38780, AT2G38870, NF-YB1, AT2G39130, AT2G39170, AT2G09015, AT2G09020, AT2G39240, AT2G09025, AT2G39260, AT2G39270, AT2G39280,
PGP1, SAC3A, AT2G39390, AT2G39400, AT2G39805, HOS1, AT2G39865, AT2G09085, AT2G39950, ATH9, AT2G40113, AT2G09125, AT2G40290, PRA1.B2, AT2G40430, AT2G40480, ETG1, AT2G40600, AT2G40700, AT2G40800, RHC1A, AT2G40925, AT2G09210, AT2G41020, AT2G41170,
AT2G09250, AT2G41312, AT2G41451, SFGH, GPDHC1, ACA4, AT2G09285, TFIIB, AT2G41640, ABCA1, AT2G41705, AT2G41790, AT2G41980, AT2G41990, AT2G42150, BRIZ1, AT2G42170, AT2G42180, AT2G42190, AT2G42290, AT2G42300, AT2G09370, AT2G42330, AT2G42420, AT2G42450,
AT2G42455, AT2G42560, AT2G42720, AT2G42955, AT2G43110, AT2G43160, AT2G44065, AT2G44255, AT2G44300, AT2G44310, AT2G44320, BGLU17, AT2G09530, GH9B11, GH9B12, AT2G44630, AT2G44640, AT2G09535, AT2G44660, AT2G44710, AT2G44730, AT2G44735, AT2G09540, AT2G09545, AT2G44800,
AT2G44930, AT2G45040, AT2G45100, EXPB4, AT2G45180, GOS12, AT2G45243, AT2G45245, AT2G45250, AT2G45290, AT2G45320, emb1067, AT2G09620, AT2G09625, AT2G09635, AT2G45460, AT2G45520, AT2G45530, SAP18, TCP9, AT2G45730, PEX11D, AT2G45780, PMM, AT2G45860,
AT2G45870, BPS2, LCBK2, GC4, AT2G46190, AT2G46200, AT2G46220, AT2G46230, BAG6, SPA1, AT2G46360, AT2G46460, OXA1L, GAUT2, AT2G46490, PI4K GAMMA 4, AT2G09725, AT2G46520, AT2G46735, GulLO5, CCA1, DUF4, AT2G09765, AT2G09770, ASY3,
AT2G47150, AT2G47250, POP1, CP12-1, AT2G47410, AT2G09915, AT2G47680, AT2G47690, ALG3, TSPO, AT2G47820, Tic20-II, AT2G47844, AT2G47850, AT2G47870, AT2G47895, CRR6, NET3C, AT2G47960, SCC3, AT2G48000, RKF3, AT2G48030, AT2G48060, RPH1,
AT2G48160, PTB1, RP2, AT3G01210, HB20, AT3G01340, AT3G01345, AT3G01005, AT3G01360, CFM2, VMA10, AT3G01400, AT3G01490, AT3G01520, AT3G01660, AT3G01810, AT3G01055, AT3G01820, AT3G01830, AK3, AT3G02030, AT3G02100, AT3G01075, AT3G02120, SP1L3,
COBL1, AT3G02500, MEE31, STE1, AT3G02630, AT3G02640, AT3G02645, AT3G02677, NBS1, AT3G01195, VTC4, MCC1, HSFA1E, AT3G03130, AT3G03140, AT3G03170, AT3G03210, EXPA13, RPS2, AT3G03610, AT3G03620, UNE7, SYP131, AT3G01365, APK3,
APY1, AT3G01425, AT3G04860, ACP1, GID1A, AT3G01665, AT3G01675, RLP33, AT3G05670, U1.7, RECQI1, RCI2B, AT3G05910, ATCHR12, AT3G06040, AT3G06150, AT3G06160, AT3G06240, SAC3B, P4H2, AT3G06310, AT3G06320, MEE32, AGP27, AT3G06390,
CHR11, AT3G06470, A/N-InvC, AT3G06600, AT3G06610, AT3G06680, AT3G07080, AT3G07140, AT3G07150, AT3G07230, AT3G07255, AT3G07260, AT3G07400, AT3G07440, AT3G07580, AT3G07590, AT3G07850, AT3G07860, MAPKKK6, SCPL27, AT3G08490, AT3G08530, KOB1, AT3G08670, S6K2,
AT3G08910, AT3G08920, AT3G08930, LHCB4.2, HCC1, AT3G08960, ATERDJ3A, AT3G02195, AT3G09340, Fes1A, AT3G09470, AT3G09480, AT3G09490, AT3G09500, AT3G09620, AT3G09760, MEE67, APEM9, ASD1, MIR158a, AT3G10750, AT3G10840, AT3G10845, AT3G10974, AT3G10980,
RLP34, AT3G11120, AT3G11165, FAD7, AL2, ATE2, AT3G11250, AT3G11500, AT3G11505, NHL2, ATKRS-1, AT3G11745, AT3G11860, AT3G12000, AT3G12010, EML1, AT3G12260, PRMT3, RBR1, AT3G12290, TRFL9, AT3G12585, AT3G12587, AT3G12590, NUDT16,
AT3G12620, SAP5, AT3G02575, AT3G12650, FLA14, AGC1.5, AT3G02595, AT3G12860, AT3G13175, AT3G13280, VCR, VCS, AT3G13350, AT3G13403, AT3G13404, MIR169a, AT3G13430, AT3G13660, PRA8, MIR823, AT3G13740, AT3G02775, RHD3, AT3G13880, AT3G13882,
EIF4A1, AT3G13930, AT3G14067, EXO70D3, AT3G14100, HAOX2, AT3G14160, ASIL2, AT3G14185, AT3G02895, RAP2.2, AT3G14320, MIR169f, AT3G14390, AT3G14430, AT3G14830, AT3G15010, AT3G15055, RABA1g, AT3G15130, AT3G03055, AT3G03065, AT3G15220, AT3G15350, AT3G15351,
AT3G15356, AT3G03095, COX17, AT3G15520, AT3G15534, AT3G15630, AT3G15640, GRX4, AT3G15670, AT3G15690, AT3G15720, PIFI, FAD5, NAI2, AT3G03215, PDX1.2, PDIL1-6, AT3G16117, AT3G16120, ASPGB1, AT3G16190, EMB2083, TOC120, TCTP, AT3G16650,
AT3G16700, AT3G16970, NRPB9A, AT3G16990, UBC32, UPL6, AT3G17270, AT3G03475, MTO3, AT3G17400, AT3G17430, BSH, AT3G17770, AT3G17780, AT3G17800, PYD1, DAC, HAL3A, AT3G18060, MYB4R1, EMB1270, AT3G18120, RACK1C_AT, AT3G18190, SHH2,
EMB1865, TSK, RLK902, AT3G03785, AT3G18870, AT3G18880, AT3G19000, AT3G19002, AT3G19020, PREP1, PARC6, AT3G19274, AT3G19340, MPC, AT3G19390, HAT3.1, AT3G19520, BUB3.1, AT3G03875, AT3G19690, IKU2, AT3G19740, EIF4A-III, AT3G03935, AT3G20260,
AT3G20270, AT3G20280, AT3G20710, AT3G20720, NFU4, AT3G04065, AT3G21210, AT3G21300, AT3G21310, DMP2, AT3G04155, AT3G04165, AT3G04175, UGT71B8, AT3G21805, AT3G22550, AT3G04285, PBD1, AT3G22770, TSO1, AT3G04305, AT3G04315, RLP36, IAA2, MIR173
